# chromosome organization

Organism: Danio rerio
Source: Gene Ontology annotations
Aspect: biological process
Evidence codes: IBA biological aspect of ancestor; IEA electronic annotation; IMP mutant phenotype

A process that is carried out at the cellular level that results in the assembly, arrangement of constituent parts, or disassembly of chromosomes, structures composed of a very long molecule of DNA and associated proteins that carries hereditary information. This term covers covalent modifications at the molecular level as well as spatial relationships among the major components of a chromosome.

Genes annotated directly (2):
- banf1 (barrier to autointegration nuclear assembly factor 1): involved in, IBA
- fbxo5 (F-box protein 5): acts upstream of or within, IMP PMID:19704007

Genes annotated directly: involved in, IEA (11):
waplb smc1b smchd1 haspin smc2 pttg1 smc1a smc4 ino80 ndc80 wapla

Further genes annotated to more specific terms (139):
- abraxas1 (abraxas 1, BRCA1 A complex subunit)
- abraxas2 (abraxas 2, BRISC complex subunit)
- acd (ACD shelterin complex subunit and telomerase recruitment factor)
- akap8l (A-kinase anchoring protein 8 like)
- arhgef10 (Rho guanine nucleotide exchange factor 10)
- atm (ATM serine/threonine kinase)
- atr (ATR checkpoint kinase)
- aurkb (aurora kinase B)
- bag6l (BCL2 associated athanogene 6, like)
- bccip (BRCA2 and CDKN1A interacting protein)
- blm (BLM RecQ like helicase)
- bub1 (BUB1 mitotic checkpoint serine/threonine kinase)
- bub1ba (BUB1 mitotic checkpoint serine/threonine kinase Ba)
- ccdc61 (coiled-coil domain containing 61)
- cdca5 (cell division cycle associated 5)
- cdca8 (cell division cycle associated 8)
- cenpi (centromere protein I)
- cenpk (centromere protein K)
- cenpo (centromere protein O)
- cenpp (centromere protein P)
- cenpt (centromere protein T)
- cenpw (centromere protein W)
- cenpx (centromere protein X)
- cep192 (centrosomal protein 192)
- clasp2 (cytoplasmic linker associated protein 2)
- ctc1 (CST telomere replication complex component 1)
- dclre1b (DNA cross-link repair 1B)
- dclre1c (DNA cross-link repair 1C, PSO2 homolog (S. cerevisiae))
- ddx11 (DEAD/H-box helicase 11)
- dscc1 (DNA replication and sister chromatid cohesion 1)
- ercc3 (ERCC excision repair 3, TFIIH core complex helicase subunit)
- esco1 (establishment of sister chromatid cohesion N-acetyltransferase 1)
- esco2 (establishment of sister chromatid cohesion N-acetyltransferase 2)
- ewsr1a (EWS RNA binding protein 1a)
- gar1 (GAR1 ribonucleoprotein)
- gb:ex154042 (expressed sequence EX154042)
- h1l1 (H1 linker histone-like 1)
- hmbox1a (homeobox containing 1a)
- hmbox1b (homeobox containing 1 b)
- hormad1 (HORMA domain containing 1)
- itgb3bp (integrin subunit beta 3 binding protein)
- kif11 (kinesin family member 11)
- kif23 (kinesin family member 23)
- kmt5aa (lysine methyltransferase 5Aa)
- kmt5ab (lysine methyltransferase 5Ab)
- kntc1 (kinetochore associated 1)
- lrrc34 (leucine rich repeat containing 34)
- map9 (microtubule-associated protein 9)
- mau2 (MAU2 sister chromatid cohesion factor)
- mcmbp (minichromosome maintenance complex binding protein)
- mei4 (meiosis-specific, MEI4 homolog (S. cerevisiae))
- mlh1 (mutL homolog 1, colon cancer, nonpolyposis type 2 (E. coli))
- mre11a (MRE11 homolog A, double strand break repair nuclease)
- msh5 (mutS homolog 5)
- mzt1 (mitotic spindle organizing protein 1)
- naa50 (N-alpha-acetyltransferase 50, NatE catalytic subunit)
- nasp (nuclear autoantigenic sperm protein (histone-binding))
- nbn (nibrin)
- ncapd2 (non-SMC condensin I complex, subunit D2)
- ncapg (non-SMC condensin I complex, subunit G)
- ncapg2 (non-SMC condensin II complex, subunit G2)
- ncaph2 (non-SMC condensin II complex, subunit H2)
- nhej1 (nonhomologous end-joining factor 1)
- nhp2 (NHP2 ribonucleoprotein homolog (yeast))
- nipbla (NIPBL cohesin loading factor a)
- nipblb (NIPBL cohesin loading factor b)
- nop10 (NOP10 ribonucleoprotein homolog (yeast))
- nuf2 (UF2 component of NDC80 kinetochore complex)
- nup107 (nucleoporin 107)
- nup133 (nucleoporin 133)
- nup98 (nucleoporin 98 and 96 precursor)
- nusap1 (nucleolar and spindle associated protein 1)
- oip5 (opa interacting protein 5)
- pcid2 (PCI domain containing 2)
- pds5a (PDS5 cohesin associated factor A)
- pds5b (PDS5 cohesin associated factor B)
- phf13 (PHD finger protein 13)
- pif1 (PIF1 5'-to-3' DNA helicase homolog (S. cerevisiae))
- ppp2r1ba (protein phosphatase 2, regulatory subunit A, beta a)
- prdm9 (PR domain containing 9)
- prkdc (protein kinase, DNA-activated, catalytic subunit)
- rad21a (RAD21 cohesin complex component a)
- rad21b (RAD21 cohesin complex component b)
- rad50 (RAD50 homolog, double strand break repair protein)
- rad51d (RAD51 paralog D)
- rae1 (ribonucleic acid export 1)
- ran (RAN, member RAS oncogene family)
- rec8b (REC8 meiotic cohesin complex component b)
- recql4 (RecQ helicase-like 4)
- rif1 (replication timing regulatory factor 1)
- rpa1 (replication protein A1)
- rtel1 (regulator of telomere elongation helicase 1)
- seh1l (SEH1-like (S. cerevisiae))
- sgo2 (shugoshin 2)
- si:ch211-161h7.4 (si:ch211-161h7.4)
- si:ch211-199g17.9 (si:ch211-199g17.9)
- si:ch211-269e2.1 (si:ch211-269e2.1)
- si:ch73-368j24.11 (si:ch73-368j24.11)
- si:ch73-368j24.12 (si:ch73-368j24.12)
- si:dkey-23a13.17 (si:dkey-23a13.17)
- si:dkey-29j8.3 (si:dkey-29j8.3)
- ska1 (spindle and kinetochore associated complex subunit 1)
- ska2 (spindle and kinetochore associated complex subunit 2)
- ska3 (spindle and kinetochore associated complex subunit 3)
- slx4 (SLX4 structure-specific endonuclease subunit homolog (S. cerevisiae))
- spata22 (spermatogenesis associated 22)
- spdl1 (spindle apparatus coiled-coil protein 1)
- spice1 (spindle and centriole associated protein 1)
- stag1a (STAG1 cohesin complex component a)
- stag1b (STAG1 cohesin complex component b)
- stag2a (STAG2 cohesin complex component a)
- stag2b (STAG2 cohesin complex component b)
- stag3 (STAG3 cohesin complex component)
- stn1 (STN1 subunit of CST complex)
- sycp1 (synaptonemal complex protein 1)
- tep1 (telomerase-associated protein 1)
- terb2 (telomere repeat binding bouquet formation protein 2)
- terf1 (telomeric repeat binding factor (NIMA-interacting) 1)
- terf2 (telomeric repeat binding factor 2)
- terf2ip (telomeric repeat binding factor 2, interacting protein)
- tex14 (testis expressed 14, intercellular bridge forming factor)
- tex15 (testis expressed 15, meiosis and synapsis associated)
- tinf2 (TERF1 (TRF1)-interacting nuclear factor 2)
- top1b (DNA topoisomerase Ib)
- top1mt (DNA topoisomerase I mitochondrial)
- top2a (DNA topoisomerase II alpha)
- top2b (DNA topoisomerase II beta)
- top3a (DNA topoisomerase III alpha)
- top3b (DNA topoisomerase III beta)
- tpx2 (TPX2 microtubule nucleation factor)
- trip13 (thyroid hormone receptor interactor 13)
- wrap73 (WD repeat containing, antisense to TP73)
- xrcc5 (X-ray repair complementing 5)
- xrcc6 (X-ray repair cross complementing 6)
- zgc:110216 (zgc:110216)
- zgc:113263 (zgc:113263)
- zgc:173742 (zgc:173742)
- znf207a (zinc finger protein 207, a)
- znf207b (zinc finger protein 207, b)

Identifier: GO:0051276
Synonyms: chromosome organisation; DNA condensation
Parent terms: is a organelle organization
Child terms with annotated genes: sister chromatid segregation (42); transcription-dependent tethering of RNA polymerase II gene DNA at nuclear periphery (5); sister chromatid cohesion (28); chromosome condensation (17); telomere organization (35); kinetochore organization (13); chromosome organization involved in meiotic cell cycle (17); synaptonemal complex organization (6); DNA conformation change (8)
